Organism: Homo sapiens
Source: Harmonizome dataset Phosphosite Textmining Biological Term Annotations
Set type: biological term
Association: protein-biological term associations by occurrence of biological term in abstracts of publications describing phosphosite on protein
Measurement: association by text-mining

Genes (93):
ACACA, ACO1, AKT1, APP, AQP2, AURKA, AURKC, CASP6, CDC25B, CDK1, CDK2, CEBPA, CELF1, CPEB1, CSF1R, DAZAP1, DCP1A, DUSP4, EGFR, EIF3H, EIF4B, EIF4E, EIF4EBP1, EIF4ENIF1, EIF4G1,
ELAVL1, EPRS1, ESR1, ETS2, FMR1, FUS, FYN, G3BP1, GRIA1, H3C1, HNRNPA0, HNRNPA1, HNRNPD, HNRNPK, HSPB1, IGF2BP1, IGF2BP3, IKBKB, IREB2, IRS1, JUN, KHSRP, KPNA2, LCK, MAPK1,
MAPK14, MAPK3, MAPK8, MKNK1, MYL12B, NFKBIA, NUCLEOLIN, PCBP1, PDCD4, PIN1, POLR2A, PPP1R1B, PRKAA1, PRKCD, PRPF19, PTK2, RACK1, RAP1GAP2, RBM4, RPL13A, RPS6, RPS6KA1, RPS6KB1, RPTOR, RYR2,
SFPQ, SLBP, SRC, SSB, STAT1, STAT2, TH, THOC5, TOB1, TOB2, TP53, UPF1, WEE2, YES1, ZC3H12A, ZC3HAV1, ZFP36, ZFP36L1

Gene set: mrnas
